Organism: Homo sapiens
Source: RegNetwork

Targets (13):
- CDKN1A (cyclin dependent kinase inhibitor 1A)
- DNMT1 (DNA methyltransferase 1)
- EWSR1 (EWS RNA binding protein 1)
- HDAC1 (histone deacetylase 1)
- KIFBP (kinesin family binding protein)
- MIF (macrophage migration inhibitory factor)
- NCF1 (neutrophil cytosolic factor 1)
- RB1 (RB transcriptional corepressor 1)
- RBL2 (RB transcriptional corepressor like 2)
- SAP30 (Sin3A associated protein 30)
- SIN3A (SIN3 transcription regulator family member A)
- SMAD1 (SMAD family member 1)
- TCF4 (transcription factor 4)

Regulator: HBP1 (HMG-box transcription factor 1)
